foam cell differentiation
Homo sapiens, Harmonizome dataset GO Biological Process Annotations 2023

The process in which a relatively unspecialized cell acquires the specialized features of a foam cell. A foam cell is a type of cell containing lipids in small vacuoles and typically seen in atherosclerotic lesions, as well as other conditions. (Gene Ontology, GO_0090077)

Link: http://amigo.geneontology.org/amigo/term/GO_0090077
Set type: biological process
Association: gene-biological process associations from curated gene annotations
Measurement: association by literature curation

Genes (8):
- STAT1 (signal transducer and activator of transcription 1)
- PPARG (peroxisome proliferator activated receptor gamma)
- SAMD1 (sterile alpha motif domain containing 1)
- WNT5A (Wnt family member 5A)
- TGFB1 (transforming growth factor beta 1)
- EP300 (EP300 lysine acetyltransferase)
- SOAT1 (sterol O-acyltransferase 1)
- SOAT2 (sterol O-acyltransferase 2)
